# AT2G44730

Organism: Arabidopsis thaliana
Source: AGRIS AtRegNet

Confirmed direct targets, PMID 25533953 (26):
- NAC101 (NAC-domain protein 101)
- PHV (Homeobox-leucine zipper family protein / lipid-binding START domain-containing protein)
- GUT2 (Exostosin family protein)
- PHB (Homeobox-leucine zipper family protein / lipid-binding START domain-containing protein)
- AT5G60720 (electron transporter, putative (Protein of unknown function, DUF547))
- ATE2F2 (winged-helix DNA-binding transcription factor family protein)
- MYB83 (myb domain protein 83)
- FRA8 (Exostosin family protein)
- C4H (cinnamate-4-hydroxylase)
- CYP98A3 (cytochrome P450, family 98, subfamily A, polypeptide 3)
- IRX6 (COBRA-like extracellular glycosyl-phosphatidyl inositol-anchored protein family)
- CCR1
- AT4G27435 (fiber (DUF1218))
- BGLU46 (beta glucosidase 46)
- VND7 (vascular related NAC-domain protein 7)
- IRX9 (Nucleotide-diphospho-sugar transferases superfamily protein)
- LAC17 (laccase 17)
- IRX3 (Cellulose synthase family protein)
- AT4G26220 (S-adenosyl-L-methionine-dependent methyltransferases superfamily protein)
- PGSIP3 (plant glycogenin-like starch initiation protein 3)
- MYB43 (myb domain protein 43)
- CESA4 (cellulose synthase A4)
- ATCAD4 (GroES-like zinc-binding alcohol dehydrogenase family protein)
- MYB46 (myb domain protein 46)
- CCoAOMT1 (S-adenosyl-L-methionine-dependent methyltransferases superfamily protein)
- NAC083 (NAC domain containing protein 83)
